Organism: Mus musculus
Source: Gene Ontology annotations
Aspect: biological process
Evidence codes: IGI genetic interaction; IMP mutant phenotype; ISO sequence orthology; ISS sequence or structural similarity

Genes annotated directly (7):
- Prkcz (protein kinase C, zeta): involved in, ISO
- Atp5if1 (ATP synthase inhibitory factor subunit 1): involved in, ISS; ISO
- Nos1 (nitric oxide synthase 1, neuronal): acts upstream of or within, IMP PMID:12074580
- Grn (granulin): acts upstream of or within, IMP (occurs in brain; occurs in lysosome; has input Ctsb; has input Hexb; has input Hexa) PMID:28728022
- Lepr (leptin receptor): acts upstream of or within, IGI with Apoa1 PMID:15995171
- Nos3 (nitric oxide synthase 3, endothelial cell): acts upstream of or within, IMP PMID:12074580
- Apoa1 (apolipoprotein A-I): acts upstream of or within, IGI with Lepr PMID:15995171

Further genes annotated to more specific terms (70):
- Sh3bp4 (SH3-domain binding protein 4)
- Arpp19 (cAMP-regulated phosphoprotein 19)
- Gpsm1 (G-protein signalling modulator 1 (AGS3-like, C. elegans))
- Dab2ip (disabled 2 interacting protein)
- Rrp1b (ribosomal RNA processing 1B)
- Crb2 (crumbs family member 2)
- Serpina1d (serine (or cysteine) peptidase inhibitor, clade A, member 1D)
- Spink2 (serine peptidase inhibitor, Kazal type 2)
- Bbs4 (Bardet-Biedl syndrome 4)
- Arfgef1 (ARF guanine nucleotide exchange factor 1)
- Ecm1 (extracellular matrix protein 1)
- Timp1 (tissue inhibitor of metalloproteinase 1)
- Bag4 (BCL2-associated athanogene 4)
- Serpinb8 (serine (or cysteine) peptidase inhibitor, clade B, member 8)
- Spink6 (serine peptidase inhibitor, Kazal type 6)
- Gapdh (glyceraldehyde-3-phosphate dehydrogenase)
- Cast (calpastatin)
- Spry2 (sprouty RTK signaling antagonist 2)
- Tmem225 (transmembrane protein 225)
- Serpine1 (serine (or cysteine) peptidase inhibitor, clade E, member 1)
- Stfa1 (stefin A1)
- Spink1 (serine peptidase inhibitor, Kazal type 1)
- Stfa2 (stefin A2)
- Serpina1e (serine (or cysteine) peptidase inhibitor, clade A, member 1E)
- Serpinb13 (serine (or cysteine) peptidase inhibitor, clade B (ovalbumin), member 13)
- Mmp2 (matrix metallopeptidase 2)
- Lrrk2 (leucine-rich repeat kinase 2)
- Serpinb1a (serine (or cysteine) peptidase inhibitor, clade B, member 1a)
- Spock3 (sparc/osteonectin, cwcv and kazal-like domains proteoglycan 3)
- Tmed2 (transmembrane p24 trafficking protein 2)
- Epm2a (epilepsy, progressive myoclonic epilepsy, type 2 gene alpha)
- Usp17le (ubiquitin specific peptidase 17-like E)
- Mast3 (microtubule associated serine/threonine kinase 3)
- Eppin (epididymal peptidase inhibitor)
- Ptprn2 (protein tyrosine phosphatase receptor type N polypeptide 2)
- Chp1 (calcineurin-like EF hand protein 1)
- Plin5 (perilipin 5)
- Pecam1 (platelet/endothelial cell adhesion molecule 1)
- Serpinb1c (serine (or cysteine) peptidase inhibitor, clade B, member 1c)
- Egln1 (egl-9 family hypoxia-inducible factor 1)
- Por (cytochrome p450 oxidoreductase)
- Timp2 (tissue inhibitor of metalloproteinase 2)
- Adcyap1 (adenylate cyclase activating polypeptide 1)
- Arrb2 (arrestin, beta 2)
- Slc27a4 (solute carrier family 27 (fatty acid transporter), member 4)
- Lrch1 (leucine-rich repeats and calponin homology (CH) domain containing 1)
- Angptl4 (angiopoietin-like 4)
- Rgn (regucalcin)
- Tsc1 (TSC complex subunit 1)
- Spink5 (serine peptidase inhibitor, Kazal type 5)
- Plxnb3 (plexin B3)
- Ttc8 (tetratricopeptide repeat domain 8)
- Uri1 (URI1, prefoldin-like chaperone)
- Serpina1b (serine (or cysteine) preptidase inhibitor, clade A, member 1B)
- Mkks (McKusick-Kaufman syndrome)
- Arrb1 (arrestin, beta 1)
- A2m (alpha-2-macroglobulin)
- Renbp (renin binding protein)
- Serpinb1b (serine (or cysteine) peptidase inhibitor, clade B, member 1b)
- Amot (angiomotin)
- Arl2 (ADP-ribosylation factor-like 2)
- Spry1 (sprouty RTK signaling antagonist 1)
- Apoa2 (apolipoprotein A-II)
- Tmem132c (transmembrane protein 132C)
- Fetub (fetuin beta)
- Angptl8 (angiopoietin-like 8)
- Serpina1a (serine (or cysteine) peptidase inhibitor, clade A, member 1A)
- Serpine2 (serine (or cysteine) peptidase inhibitor, clade E, member 2)
- Rcc2 (regulator of chromosome condensation 2)
- Rap1gds1 (RAP1, GTP-GDP dissociation stimulator 1)

GO term: negative regulation of hydrolase activity
Any process that stops or reduces the rate of hydrolase activity, the catalysis of the hydrolysis of various bonds.
Identifier: GO:0051346
Synonyms: down regulation of hydrolase activity; down-regulation of hydrolase activity; downregulation of hydrolase activity; hydrolase inhibitor
Parent terms: is a negative regulation of catalytic activity; is a regulation of hydrolase activity
Child terms with annotated genes: negative regulation of peptidase activity (29); negative regulation of phosphatase activity (8); negative regulation of GTPase activity (26); negative regulation of cyclic-nucleotide phosphodiesterase activity (2); negative regulation of lipase activity (6); negative regulation of all-trans-retinyl-ester hydrolase, 11-cis retinol forming activity (1)
